Organism: Bos taurus
Source: Gene Ontology annotations
Aspect: biological process
Evidence codes: IBA biological aspect of ancestor; IEA electronic annotation

Genes annotated directly (3):
- AICDA (activation induced cytidine deaminase): involved in, IBA
- APOBEC3H (apolipoprotein B mRNA editing enzyme catalytic subunit 3H): involved in, IBA
- CDADC1 (cytidine and dCMP deaminase domain containing 1): involved in, IEA

GO term: DNA cytosine deamination
The removal of an amino group from a cytosine residue in DNA, forming a uracil residue.
Identifier: GO:0070383
Parent terms: is a DNA deamination
